Organism: Gallus gallus
Source: Gene Ontology annotations
Aspect: biological process
Evidence codes: IEA electronic annotation

Genes annotated directly (3):
- A0A8V0YDX3: involved in, IEA
- EPHB2 (EPH receptor B2): involved in, IEA
- OSGIN1 (oxidative stress induced growth inhibitor 1): involved in, IEA

GO term: positive regulation of glutamate receptor signaling pathway
Any process that activates or increases the frequency, rate or extent of glutamate receptor signaling pathway.
Identifier: GO:1900451
Synonyms: activation of glutamate signaling pathway; activation of glutamate signalling pathway; positive regulation of glutamate signaling pathway; positive regulation of glutamate signalling pathway; up regulation of glutamate receptor signaling pathway; up regulation of glutamate signaling pathway
Parent terms: is a positive regulation of signal transduction; is a regulation of glutamate receptor signaling pathway
Regulates: positively regulates glutamate receptor signaling pathway
